# asthma; occupational diseases

Organism: Homo sapiens
Source: Harmonizome dataset GAD Gene-Disease Associations
Set type: disease
Association: gene-disease associations curated from genetic association studies
Measurement: genetic association by data aggregation from genome-wide association and other genetic association studies

disease cluster belonging to disease group unknown (Genetic Association Database)

Genes (8):
CTNNA3, HLA-A, HLA-B, HLA-C, HLA-DPB1, HLA-DQA1, HLA-DQB1, HLA-DRB1
